Gene set: Tuberous Sclerosis
Species: Homo sapiens
Database: Enrichr library DisGeNET
Set type: genes associated with a disease
Resource: https://www.disgenet.org

Genes (196):
ABCA4, ABCB1, ABCC1, ABO, AGER, AKT1, ALB, AMACR, AMT, ANXA1, ANXA6, APC, APRT, ARF3, BDNF, BEX2, BEX3, BRAF, BRCA1, C20orf181, CALM1, CALM2, CALM3, CANX, CASK,
CBLL2, CBR1, CCDC8, CCL2, CCL26, CCND1, CDCA5, CDK5R1, CDKN2A, CHPT1, CIP2A, CMM, CRTC1, CRTC2, CXCL8, CYP1A2, DBH, DCTN6, DCX, DDIT4, DECR1, DHDDS, EGF, EGFR, EIF4EBP1,
EIF4G1, EPHB2, EREG, ERN1, ERVW-1, FCN2, FGFR3, FLNA, FLT1, FMR1, FUZ, GC, GCHFR, GH1, GJA1, GNA12, GNE, GRIN2C, GRM5, GRN, GSN, HEXA, HEXD, HGF, HGFAC,
HMBS, HMGA2, ICAM1, IFI27, IFNG, IGF1, IKBKB, IL12A, IL17A, IL17C, IL18, IL21, IL21R, IL22, IL6, IL6ST, IRF7, IRS1, KLRC2, KRAS, KRT8, LAMC2, LIG4, LINGO1, LRPPRC,
MAPK1, MEN1, MIR21, MIR451A, MME, MMP2, MNAT1, MTOR, MYC, NES, NF1, NFKB1, NTF3, NTF4, OGA, OGG1, ORAI1, PAH, PAK2, PARK7, PCNA, PDGFRB, PEX13, PIK3CA, PIK3CB,
PIK3CD, PIK3CG, PITX1, PKD1, PLAU, PLG, PPP1R15A, PRKAA1, PRKAA2, PRKAB1, PRKD1, PRKN, PSMD9, PTEN, PTK2B, RAB1B, RAB6B, RABGEF1, RALGAPB, RAP1A, RAP1B, RAP1GAP, RAP2B, RASA1, RBBP4,
RGS6, RHEB, RMDN1, RMDN2, RMDN3, RORC, RPS6, RPS6KB1, RPTOR, SDC2, SDCBP, SGSM3, SHOX, SLC12A3, SPINT1, ST14, STAT3, STIM1, STK11, SYBU, TBC1D7, TERF2IP, TESC, TFE3, TFRC,
TICAM2, TLR2, TMED7, TMED7-TICAM2, TNF, TNFRSF11B, TP53, TRPC4, TSC1, TSC2, TYMS, TYR, UBASH3B, UBE3B, UPK3B, VEGFA, VEGFC, VHL, VIM, YWHAB, ZNRD2
